actin filament organization
Danio rerio, ZFIN single-gene phenotypes, by affected structure or process

A process that is carried out at the cellular level which results in the assembly, arrangement of constituent parts, or disassembly of cytoskeletal structures comprising actin filaments. Includes processes that control the spatial distribution of actin filaments, such as organizing filaments into meshworks, bundles, or other structures, as by cross-linking.

Identifier: GO:0007015
Synonyms: actin filament organisation
Parent terms: is a supramolecular fiber organization; part of actin cytoskeleton organization
Child terms with annotated genes: actin polymerization or depolymerization (5); skeletal muscle thin filament assembly (1); actin filament bundle organization (4); muscle thin filament assembly (1)
Aspect: biological process

Genes whose perturbation gives this phenotype (3):
- cox7a1 (cytochrome c oxidase subunit 7A1): (decreased process quality) cox7a1<brn6/brn6> ZDB-PUB-240505-3
- lamc1 (laminin subunit gamma 1): (disrupted) lamc1<m86/m86> ZDB-PUB-080825-24
- vangl2 (VANGL planar cell polarity protein 2): (disrupted) vangl2<m209/m209> ZDB-PUB-100726-9

Further genes annotated to more specific terms (11):
actc1a, bcl2l16, cfl1, lmod3, mcu, myh10, myh9a, naca, ppp1r12a, ptenb, tnni2a.4
